Cell type: Glial cell, Prostate
Species: Mus musculus
Database: CellMarker 2.0
Cell Ontology: CL:0000125
Papers: Regenerative potential of prostate luminal cells revealed by single-cell analysis. Science (New York, N.Y.) 2020 (PMID 32355025)
Tissue: Prostate
Condition: normal

Marker genes (1):
- Sox10 (SRY (sex determining region Y)-box 10): experiment (PMID 32355025)
